GO0051497 negative regulation of stress fiber assembly
Homo sapiens, miEAA, miRWalk GO mature

microRNAs (13):
- hsa-let-7b-5p
- hsa-let-7d-5p
- hsa-miR-155-5p
- hsa-miR-16-5p
- hsa-miR-17-5p
- hsa-miR-186-5p
- hsa-miR-18a-3p
- hsa-miR-20a-5p
- hsa-miR-26b-5p
- hsa-miR-30c-5p
- hsa-miR-335-5p
- hsa-miR-484
- hsa-miR-877-3p
